galnt12
Homo sapiens, Harmonizome dataset GeneRIF Biological Term Annotations

polypeptide N-acetylgalactosaminyltransferase 12. This gene encodes a member of a family of UDP-GalNAc:polypeptide N-acetylgalactosaminyltransferases, which catalyze the transfer of N-acetylgalactosamine (GalNAc) from UDP-GalNAc to a serine or threonine residue on a polypeptide acceptor in the initial step of O-linked protein glycosylation. Mutations in this gene are associated with an increased susceptibility to colorectal cancer.[provided by RefSeq, Mar 2011] (NCBI Entrez Gene Database, 79695)

Set type: biological term
Association: gene-biological term associations from literature-supported statements describing functions of genes
Measurement: association by literature curation

Genes (4):
GALNT13, GALNT12, GALNT3, GALNT8
